Pathway: BIOCARTA_CLASSIC_PATHWAY
Species: Homo sapiens
Database: MSigDB C2, Enrichment Map gene sets

Genes (11):
- C1QA (complement C1q A chain)
- C1QB (complement C1q B chain)
- C1QC (complement C1q C chain)
- C1S (complement C1s)
- C3 (complement C3)
- C4A (complement C4A (Chido/Rodgers blood group))
- C4B_2 (complement component 4B (Chido/Rodgers blood group), copy 2)
- C6 (complement C6)
- C7 (complement C7)
- C8A (complement C8 alpha chain)
- C9 (complement C9)
